Organism: Mus musculus
Source: Mouse Genome Informatics, Mammalian Phenotype annotations of single-gene genotypes

Genes whose perturbation gives this phenotype (8):
- Myo1e (myosin IE): Myo1e<tm1.1Flv>/Myo1e<tm1.1Flv> PMID:22811491
- Nphs2 (nephrosis 2, podocin): Nphs2<tm1Antc>/Nphs2<tm1Antc> PMID:14701729
- urehr1: urehr1/urehr1 PMID:17264314
- Wt1 (WT1 transcription factor): Wt1<tm2Hst>/Wt1<+> PMID:10077614
- Rhpn1 (rhophilin, Rho GTPase binding protein 1): Rhpn1<tm1Ktry>/Rhpn1<tm1Ktry> PMID:25071083
- Mafb (MAF bZIP transcription factor B): Mafb<em1Staka>/Mafb<em1Staka> PMID:30369533
- Magi2 (membrane associated guanylate kinase, WW and PDZ domain containing 2): Magi2<tm1Key>/Magi2<tm1Key> PMID:25271328
- Col4a3 (collagen, type IV, alpha 3): Col4a3<tm1Dec>/Col4a3<tm1Dec> PMID:8956999

Phenotype: podocyte microvillus transformation
aberrant formation of numerous slender cellular projections resembling microvilli or vesicle-like structures along the apical surface of podocytes, suggestive of podocyte injury
Identifier: MP:0011868
Synonyms: microvillus transformation of foot processes; podocyte microvilli; podocyte microvillous transformation; podocyte pseudovilli; podocyte pseudovillous transformation; podocyte pseudovillus transformation
Parent terms: is a abnormal podocyte morphology
